# Crenolanib

Organism: Homo sapiens
Source: DSigDB
Evidence: kinase inhibitor profiling, MRC panel

Targets (25):
- CAMKK2 (calcium/calmodulin dependent protein kinase kinase 2): 3.0% of control activity at 1.00uM
- CDK2 (cyclin dependent kinase 2): 6.0% of control activity at 1.00uM
- CDK9 (cyclin dependent kinase 9): 12.0% of control activity at 1.00uM
- DDR2 (discoidin domain receptor tyrosine kinase 2): 10.0% of control activity at 1.00uM
- FLT1 (fms related receptor tyrosine kinase 1): 5.0% of control activity at 1.00uM
- MAP3K11 (mitogen-activated protein kinase kinase kinase 11): 4.0% of control activity at 1.00uM
- MAP3K9 (mitogen-activated protein kinase kinase kinase 9): 2.0% of control activity at 1.00uM
- MAP4K2 (mitogen-activated protein kinase kinase kinase kinase 2): 13.0% of control activity at 1.00uM
- MAP4K3 (mitogen-activated protein kinase kinase kinase kinase 3): 0.0% of control activity at 1.00uM
- MAP4K5 (mitogen-activated protein kinase kinase kinase kinase 5): 6.0% of control activity at 1.00uM
- MAPK15 (mitogen-activated protein kinase 15): 10.0% of control activity at 1.00uM
- MARK1 (microtubule affinity regulating kinase 1): 14.0% of control activity at 1.00uM
- MARK3 (microtubule affinity regulating kinase 3): 8.0% of control activity at 1.00uM
- NTRK1 (neurotrophic receptor tyrosine kinase 1): 2.0% of control activity at 1.00uM
- NUAK1 (NUAK family kinase 1): 4.0% of control activity at 1.00uM
- PDGFRA (platelet derived growth factor receptor alpha): 10.0% of control activity at 1.00uM
- PHKA2 (phosphorylase kinase regulatory subunit alpha 2): 1.0% of control activity at 1.00uM
- PKN2 (protein kinase N2): 5.0% of control activity at 1.00uM
- PRKAA2 (protein kinase AMP-activated catalytic subunit alpha 2): 2.0% of control activity at 1.00uM
- RIPK2 (receptor interacting serine/threonine kinase 2): 10.0% of control activity at 1.00uM
- RPS6KA1 (ribosomal protein S6 kinase A1): 14.0% of control activity at 1.00uM
- SIK2 (salt inducible kinase 2): 6.0% of control activity at 1.00uM
- SIK3 (SIK family kinase 3): 11.0% of control activity at 1.00uM
- STK3 (serine/threonine kinase 3): 5.0% of control activity at 1.00uM
- ULK2 (unc-51 like autophagy activating kinase 2): 4.0% of control activity at 1.00uM
